Transcription factor: Thra (thyroid hormone receptor alpha)
Species: Rattus norvegicus
Database: TFLink, small-scale evidence

Targets (1):
Myh6
